cytoplasmic side of plasma membrane
Sus scrofa, Gene Ontology annotations

The leaflet of the plasma membrane that faces the cytoplasm, including any protein embedded in, attached to, or peripherally associated with it.

Identifier: GO:0009898
Synonyms: internal leaflet of plasma membrane; internal side of plasma membrane
Parent terms: is a cytoplasmic side of membrane; part of plasma membrane
Child terms with annotated genes: extrinsic component of cytoplasmic side of plasma membrane (43); cytoplasmic side of apical plasma membrane (1)
Aspect: cellular component
Evidence codes: IBA biological aspect of ancestor; IEA electronic annotation; ISS sequence or structural similarity

Genes annotated directly (6):
- ALOX15 (arachidonate 15-lipoxygenase): located in, IEA; ISS
- CYLD (CYLD lysine 63 deubiquitinase): colocalizes with, IEA
- GNAQ (G protein subunit alpha q): located in, ISS; IEA; ISS PMID:19001095
- PKP4 (plakophilin 4): located in, ISS
- PPP3CA (protein phosphatase 3 catalytic subunit alpha): colocalizes with, IEA
- S100A6 (S100 calcium binding protein A6): located in, IEA; ISS

Genes annotated directly: is active in, IBA (14):
- CHMP4B (charged multivesicular body protein 4B)
- GM2A (ganglioside GM2 activator)
- RGS13 (regulator of G protein signaling 13)
- RGS16 (regulator of G protein signaling 16)
- RGS17 (regulator of G protein signaling 17)
- RGS18 (regulator of G protein signaling 18)
- RGS19 (regulator of G protein signaling 19)
- RGS21 (regulator of G protein signaling 21)
- RGS4 (regulator of G protein signaling 4)
- RGS5 (regulator of G protein signaling 5)
- RGS8 (regulator of G protein signaling 8)
- SAMD10 (sterile alpha motif domain containing 10)
- SAMD12 (sterile alpha motif domain containing 12)
- STAC3 (SH3 and cysteine rich domain 3)

Genes annotated directly: is active in, IBA | located in, IEA (8):
- PTPN3 (protein tyrosine phosphatase non-receptor type 3)
- PTPN4 (protein tyrosine phosphatase non-receptor type 4)
- TRAF6 (TNF receptor associated factor 6)
- RGS2 (regulator of G protein signaling 2)
- STAC (SH3 and cysteine rich domain)
- RGS1 (regulator of G protein signaling 1)
- CHMP4A (charged multivesicular body protein 4A)
- TRAF5 (TNF receptor associated factor 5)

Genes annotated directly: is active in, IEA (9):
- CGAS (cyclic GMP-AMP synthase)
- GNA11 (G protein subunit alpha 11)
- GNA12 (G protein subunit alpha 12)
- GNA13 (G protein subunit alpha 13)
- JAK1 (Janus kinase 1)
- JAK2 (Janus kinase 2)
- KAT2A (lysine acetyltransferase 2A)
- PITPNM2 (phosphatidylinositol transfer protein membrane associated 2)
- PLCD1 (phospholipase C delta 1)

Genes annotated directly: located in, IEA (43):
- AKAP5 (A-kinase anchoring protein 5)
- ANK1 (ankyrin 1)
- ASPSCR1 (ASPSCR1 tether for SLC2A4, UBX domain containing)
- ATP2C2 (ATPase secretory pathway Ca2+ transporting 2)
- BIRC2 (baculoviral IAP repeat containing 2)
- CDH1 (cadherin 1)
- CYTH1 (cytohesin 1)
- DSG1 (desmoglein 1)
- EPN3 (epsin 3)
- ESYT3 (extended synaptotagmin 3)
- FER (FER tyrosine kinase)
- FERMT2 (FERM domain containing kindlin 2)
- FES (FES proto-oncogene, tyrosine kinase)
- GEM (GTP binding protein overexpressed in skeletal muscle)
- HCK (HCK proto-oncogene, Src family tyrosine kinase)
- HTRA2 (HtrA serine peptidase 2)
- IQGAP1 (IQ motif containing GTPase activating protein 1)
- KCNAB1 (potassium voltage-gated channel subfamily A regulatory beta subunit 1)
- KRAS (KRAS proto-oncogene, GTPase)
- LDLRAP1 (low density lipoprotein receptor adaptor protein 1)
- MAP2K2 (mitogen-activated protein kinase kinase 2)
- MIEN1 (migration and invasion enhancer 1)
- MYH9 (myosin heavy chain 9)
- MYZAP (myocardial zonula adherens protein)
- NCF1 (neutrophil cytosolic factor 1)
- NPHS2 (NPHS2 stomatin family member, podocin)
- PGM5 (phosphoglucomutase 5)
- PLCD3 (phospholipase C delta 3)
- PTPN22 (protein tyrosine phosphatase non-receptor type 22)
- PTPN7 (protein tyrosine phosphatase non-receptor type 7)
- RAB21 (RAB21, member RAS oncogene family)
- RACGAP1 (Rac GTPase activating protein 1)
- RASA3 (RAS p21 protein activator 3)
- RASGRP4 (RAS guanyl releasing protein 4)
- RHOA (ras homolog family member A)
- RNF31 (ring finger protein 31)
- SHROOM4 (shroom family member 4)
- SLC4A1 (solute carrier family 4 member 1)
- SNX18 (sorting nexin 18)
- STAC2 (SH3 and cysteine rich domain 2)
- SYAP1 (synapse associated protein 1)
- TH (tyrosine hydroxylase)
- TRAF2 (TNF receptor associated factor 2)

Further genes annotated to more specific terms (38):
GNG4, GNG10, GNG14, GNB4, PLEKHA4, GNGT1, GNG8, A0A287ACS9, GNB1, GNG3, GNB3, GNAT2, GNAI2, TGM3, LOC100621431, GNAT3, GNG12, C2CD2L, GNAL, GNAI1, GNAS, GNG5, LOC110255211, GNAZ, GNAT1,
GPR88, GNG13, GNG11, TIRAP, JAK3, GNAO1, GNG7, GNAI3, GNA14, GNA15, GNG2, GNB2, MYD88
